PCSK6
Homo sapiens, miEAA, NPInter mature

microRNAs (109):
hsa-miR-103a-2-5p, hsa-miR-105-3p, hsa-miR-107, hsa-miR-1185-5p, hsa-miR-125a-3p, hsa-miR-1286, hsa-miR-1298-5p, hsa-miR-1306-3p, hsa-miR-130a-3p, hsa-miR-130b-3p, hsa-miR-1324, hsa-miR-139-3p, hsa-miR-144-3p, hsa-miR-145-3p, hsa-miR-15a-3p, hsa-miR-15b-3p, hsa-miR-16-1-3p, hsa-miR-181b-3p, hsa-miR-184, hsa-miR-18a-3p, hsa-miR-18b-5p, hsa-miR-192-3p, hsa-miR-195-3p, hsa-miR-1972, hsa-miR-199a-5p,
hsa-miR-204-3p, hsa-miR-205-3p, hsa-miR-211-3p, hsa-miR-2117, hsa-miR-214-5p, hsa-miR-215-5p, hsa-miR-216a-3p, hsa-miR-221-3p, hsa-miR-223-3p, hsa-miR-27b-3p, hsa-miR-28-3p, hsa-miR-296-3p, hsa-miR-299-3p, hsa-miR-301a-3p, hsa-miR-301b-3p, hsa-miR-302b-3p, hsa-miR-302c-3p, hsa-miR-302d-3p, hsa-miR-3139, hsa-miR-3143, hsa-miR-3167, hsa-miR-3175, hsa-miR-326, hsa-miR-330-3p, hsa-miR-338-3p,
hsa-miR-3666, hsa-miR-3681-3p, hsa-miR-370-3p, hsa-miR-372-3p, hsa-miR-373-3p, hsa-miR-374c-5p, hsa-miR-376a-5p, hsa-miR-377-3p, hsa-miR-378a-5p, hsa-miR-378b, hsa-miR-378c, hsa-miR-378d, hsa-miR-378e, hsa-miR-378f, hsa-miR-378h, hsa-miR-378i, hsa-miR-382-5p, hsa-miR-412-3p, hsa-miR-422a, hsa-miR-424-3p, hsa-miR-4263, hsa-miR-4267, hsa-miR-4272, hsa-miR-4280, hsa-miR-4295,
hsa-miR-431-3p, hsa-miR-4310, hsa-miR-4326, hsa-miR-454-3p, hsa-miR-4735-5p, hsa-miR-491-3p, hsa-miR-493-5p, hsa-miR-497-3p, hsa-miR-498-5p, hsa-miR-501-3p, hsa-miR-505-3p, hsa-miR-513a-3p, hsa-miR-5195-3p, hsa-miR-520a-5p, hsa-miR-520f-3p, hsa-miR-532-3p, hsa-miR-539-3p, hsa-miR-543, hsa-miR-552-3p, hsa-miR-572, hsa-miR-582-3p, hsa-miR-589-3p, hsa-miR-616-3p, hsa-miR-664a-3p, hsa-miR-665,
hsa-miR-6835-3p, hsa-miR-6893-3p, hsa-miR-7-2-3p, hsa-miR-708-3p, hsa-miR-760, hsa-miR-766-3p, hsa-miR-874-3p, hsa-miR-876-3p, hsa-miR-939-5p
